# primary open angle glaucoma

Organism: Homo sapiens
Source: Harmonizome dataset DISEASES Text-mining Gene-Disease Association Evidence Scores
Set type: disease
Association: gene-disease associations from automated text-mining of biomedical literature
Measurement: association by text-mining

OMIM mapping confirmed by DO. [SN]. (Human Disease Ontology, DOID_1070)

Genes (319):
MYOC, OPTN, WDR36, CYP1B1, LOXL1, SRBD1, TMCO1, TGFB2, ASB10, TMTC2, CAV2, SIX6, CDKN2B, SIX1, ADAMTS10, CAV1, ATOH7, RFTN1, FN1, PCOLCE2, CCN2, PTGDR, GAS7, LTBP3, NTF4,
SLC4A10, ZP4, ELOVL5, LTBP2, PDIA5, PLXDC2, ODR4, COCH, OPTC, PEX19, C12orf56, HEYL, OLFM2, MVB12B, TMEM182, GSTM1, ZNF343, NBPF12, AFAP1, ZNF469, GNB2, DTWD2, PSD4, OLFM1, GSTT4,
GSTT1, SYBU, CPNE1, UFSP2, EDN1, OPA1, TIMP2, NCK2, MMP2, FNDC3B, BIRC6, VAMP5, CNIH2, BMP7, RAB8A, DMXL1, TGFB1, FBN1, THBS1, SLC23A2, SOX30, MTHFR, CRYBB1, CNTNAP4, HRAS,
COL5A1, TBKBP1, SLC23A1, LMX1B, DYNC1I2, HYAL3, PER2, RND2, ADAMTSL3, TIMP1, MMP1, GTF3A, ADGRL2, CTNNBL1, FOXC1, BTBD3, STIP1, TANK, VAV2, HS3ST1, TBK1, CDC42BPB, XPOT, APOE, TULP3,
C7, ANGPTL7, IGHA2, MXD3, COL8A2, PADI2, NOS3, PEX5, OLFM3, PRR4, SEC14L2, RPN2, CD44, CAPZA1, VAV3, SPARC, SLC2A14, AGTR2, COL15A1, SOD2, GDF11, CD80, CHSY1, PAK5, BMP4,
VCAN, GLCCI1, MMP3, PLCB4, NCOA2, HSPA5, IL15RA, TMTC1, FBLN1, GSTA4, NARF, SCN4B, ITPR3, CARD10, IBTK, FHOD1, MMP9, CDK14, PITX2, ITIH2, SLC2A3, LUM, SLC12A2, ADGRL3, SRSF9,
ADGRL1, LOXL2, VRK2, ATP10A, PARL, ARF4, HEY2, SH3PXD2B, JCHAIN, PER1, UFD1, NFIC, MATN2, NFIX, EFNA5, ATP2B4, CRYAB, GSTA3, GSTA2, TNC, PRLH, GSTA1, OLFML3, EFEMP1, ELN,
RASSF3, MYL9, GMDS, AXL, SPON2, ASAP1, FMOD, PRKAA1, AKAP13, PRKCQ, CAT, FBXO11, ACTR2, SEMA6A, PHGDH, COL8A1, ATP1B1, TRPM5, NR3C1, NCK1, DEFB4A, SFRP1, SERPINE1, GSTM3, EDNRA,
GPX4, IL20RB, GLB1, CALCR, SRSF5, WASL, NRG2, ANG, TP53, MFAP2, SMAD7, LPAR1, PDP1, EP400, GIN1, LAMP1, CNTN4, VAV1, TNF, PON2, SRSF3, IL1A, ANK1, GPX5, FRZB,
VAMP8, TNFAIP6, DHRS9, AKR7A3, EDNRB, HAPLN1, TSPAN12, SLC6A1, BRWD1, BAG6, CDC7, DCN, ZNF501, ZNF629, ZNF569, ZNF763, GPX1, NID2, BMP3, IGHA1, LCN1, ENTPD2, ZNF44, BMP5, FSTL3,
CYCS, ADRB2, CISH, MGST1, IL20RA, TMC8, FUT7, SENP1, BCL6B, MT-ATP8, FZD2, LTBP1, TARDBP, COL1A1, DNM2, GPR17, EFEMP2, ICA1, WWTR1, FRMD6, NTM, CITED2, RPGR, XRCC1, COL18A1,
PLCB1, SNAP25, REV3L, C1QBP, LOX, GAS1, RASSF5, HAND2, HECA, FIG4, ST6GALNAC1, RERE, CA10, AQP7, NDUFA5, FGF5, GSTP1, CASP14, MBP, DCLK1, NBPF8, FUS, PTGS2, SOAT1, CELA1,
ANK2, TGFBR3, MYO6, BDNF, CELA3B, TDP1, PTGFR, ESM1, OGG1, MTHFD1, BCAN, LGALS8, BMPR2, RAB1A, FZD7, ADRB1, TLR4, ZNF436, HTT
